Organism: Homo sapiens
Source: Enrichr library DepMap CRISPR GeneDependency CellLines 2023
Set type: genes whose CRISPR knockout reduces the fitness of a cancer cell line
Resource: https://depmap.org/

Genes (185):
YPEL1 UBA5 RPP25L RHOA LENG1 KDSR POLR2M CCDC51 VCL C1D TXNRD1 ZNF593 LENG8 TNPO1 ALX3 ZC3H10 DPH1 NASP GJA3 CWC25 RBSN PRDM10 TSEN34 CNOT9 GPI
STARD7 ARMC5 DCTN1 AAAS SCG5 ABHD17A LMNA KRABD5 WDR26 FBXO42 STAMBP ZZZ3 CCDC144A ZNF217 MAEA SRD5A3 CCDC12 FOSL1 POLR3D UBE2H USP18 EXOC8 ANKRD52 SLC25A28 TEAD1
ORC3 E2F3 PSTK JUN NFE2L3 BTAF1 CCDC6 ZNF236 UFM1 KIF2C RSPH9 OLFML3 PRKRIP1 VTI1B NUP35 ELOF1 FERMT2 NSRP1 RNF168 DNLZ ZNHIT1 TPRKB KAT2A BARD1 PRAMEF18
SOWAHC NPEPPS OR6C6 ASH2L AMY2A PARN PPA2 ATXN10 CDC25B CCNE2 SLC25A38 BRAT1 KDM8 GPATCH1 CNN2 CTC1 TSPYL5 HNRNPA1 CTDNEP1 MRE11 CTRB2 MAP1LC3B EDC4 ADAT3 UFC1
MPRIP KRTAP5-3 INTS14 MLX RASA4 CHD8 SNRPA METTL1 WDR73 PDCL3 SACS CNOT11 ITGAV SPECC1L GATAD2A EIF5AL1 TAF13 XYLT2 GTF3C6 YEATS2 C9orf78 TACC3 LIN54 UTP14A RNH1
BRCA1 FKBP1A LMNB1 PLEKHM1 KCTD10 LRRC37A2 TMSB10 MYBPHL COIL MT2A STXBP3 PPP6R3 LGALS9 RNF40 BET1 MED7 STX4 SMPD4 INTS13 LEMD2 KIF18B UBE2V1 SEPSECS GON4L PALB2
TEAD3 USE1 CA5A SSBP3 RELA OR1E2 GOLGA8R PRCC OR4C46 VPS4A KNTC1 RFC1 PRRC2A ITGB5 TLN1 ICE2 MCMBP CRYGD OR4D9 HSPA14 EAF1 RNF41 DPY30 POLR1G PAK2
TEN1 PNKP CNEP1R1 INTS15 UFL1 WAC ZFC3H1 EEFSEC C3orf38 PKN2

Gene list: HTMMT
